# abnormal uterine-embryonic axis

Organism: Mus musculus
Source: Mouse Genome Informatics, Mammalian Phenotype annotations of single-gene genotypes

any anomaly in the process whereby the implantation chamber orients in the uterus in response to decidual growth to insure correct alignment of the embryo to the uterus

Genes whose perturbation gives this phenotype (1):
- Greb1 (gene regulated by estrogen in breast cancer protein): Greb1<em1Rkom>/Greb1<em1Rkom> PMID:38431630

Identifier: MP:0009663
Parent terms: is a abnormal embryo implantation; is a abnormal postimplantation uterine environment
